Organism: Homo sapiens
Source: Harmonizome dataset PFOCR Pathway Figure Associations 2024
Set type: pathway
Association: protein-pathway associations extracted from figures in published literature
Measurement: association by literature curation

Genes (15):
ABR, IFNA8, IRF3, IRF9, JAK1, MYD88, STAT1, STAT2, TBK1, TLR3, TLR7, TLR8, TLR9, TRAF3, TYK2

Set: PMC3189169__F1
Toll-like receptor (TLR) and type I interferon (IFN) signaling pathways (Pathway Figure Optical Character Recognition, )
Study: PMC3189169
Link: https://pfocr.wikipathways.org/figures/PMC3189169__F1.html
